Relations of Homo sapiens PEPD in curated interaction databases, through Pathway Commons

PEPD interacts with ACLY (BioGRID) [PMID 35831314]; ACTG1 (BioGRID) [PMID 35831314]; AHCY (BioGRID) [PMID 35831314]; ANXA2 (BioGRID) [PMID 35831314]; ARFGEF1 (BioGRID) [PMID 35831314]; ASS1 (BioGRID) [PMID 22863883]; ATXN1 (IntAct/BioGRID/HPRD) [PMID 16713569, 32814053]; BCCIP (BioGRID) [PMID 22863883]; CAP1 (BioGRID) [PMID 35831314]; CAPN1 (BioGRID) [PMID 22863883]; CASP7 (BioGRID) [PMID 22863883]; CLTC (BioGRID) [PMID 35831314]; CNDP2 (BioGRID) [PMID 22863883]; COLGALT1 (BioGRID) [PMID 35831314]; CTSA (BioGRID) [PMID 22863883]; CUL2 (IntAct/BioGRID) [PMID 21145461]; CUL5 (BioGRID) [PMID 35831314]; DLD (BioGRID) [PMID 22863883]; DPP3 (BioGRID) [PMID 22863883]; DPYSL2 (BioGRID) [PMID 35831314]; EIF4E (BioGRID) [PMID 22863883]; EIF5A (BioGRID) [PMID 22863883]; EIF6 (BioGRID) [PMID 22863883]; ELOB (BioGRID) [PMID 35831314]; ERO1A (BioGRID) [PMID 35831314].
PEPD interacts with FTO (BioGRID) [PMID 22863883]; G6PD (BioGRID) [PMID 35831314]; GBP2 (BioGRID) [PMID 22863883]; GDA (BioGRID) [PMID 22863883]; GINS2 (BioGRID) [PMID 22863883]; GLS (BioGRID) [PMID 22863883]; GNS (BioGRID) [PMID 22863883]; GOT1 (BioGRID) [PMID 26344197]; GSR (BioGRID) [PMID 22863883]; HARS1 (BioGRID) [PMID 35831314]; HNF4A (BIND) [PMID 14988562]; HNRNPL (BioGRID) [PMID 28611215]; HNRNPM (BioGRID) [PMID 35831314]; HSPE1 (BioGRID) [PMID 26344197]; IARS1 (BioGRID) [PMID 35831314]; KYNU (BioGRID) [PMID 22863883]; LDHA (BioGRID) [PMID 26344197]; LDHAL6B (BioGRID) [PMID 22863883]; LDHB (BioGRID) [PMID 26344197]; LRRK2 (IntAct) [PMID 31046837]; MAPT (IntAct) [PMID 35063084]; MAT2B (BioGRID) [PMID 35831314]; MMUT (BioGRID) [PMID 35831314]; MOV10 (BioGRID) [PMID 22658674]; MSN (BioGRID) [PMID 35831314].
PEPD interacts with MVD (BioGRID) [PMID 22863883]; NAA40 (BioGRID) [PMID 33916271]; NAMPT (BioGRID) [PMID 22863883]; NDRG1 (BioGRID) [PMID 22863883]; NHLRC2 (BioGRID) [PMID 22863883]; NUP50 (BioGRID) [PMID 35831314]; NXF1 (BioGRID) [PMID 22658674]; OGT (BioGRID) [PMID 35831314]; PAK2 (BioGRID) [PMID 35831314]; PFN2 (BioGRID) [PMID 35831314]; PKM (IntAct) [PMID 24606918]; PLEKHA4 (BioGRID) [PMID 31091453]; PRKN (BioGRID) [PMID 35987950]; PRNP (BioGRID) [PMID 36543142]; PSMG4 (BioGRID) [PMID 26344197]; RAB1A (BioGRID) [PMID 35831314]; RAB1B (BioGRID) [PMID 35831314]; RARS1 (BioGRID) [PMID 35831314]; RNF103 (BioGRID) [PMID 32614325]; RNF5 (BioGRID) [PMID 32614325]; RPIA (BioGRID) [PMID 26344197]; RPS6KA1 (BioGRID) [PMID 22863883]; SEPTIN9 (BioGRID) [PMID 35831314]; SNCA (BioGRID) [PMID 36634849]; SOD2 (BioGRID) [PMID 26344197].
PEPD interacts with SPP1 (IntAct/BioGRID) [PMID 21988832]; STAU1 (BioGRID) [PMID 30948266]; SUGT1 (BioGRID) [PMID 35831314]; TANGO2 (BioGRID) [PMID 26344197]; TERF1 (IntAct/BioGRID) [PMID 21044950]; THOC3 (BioGRID) [PMID 35831314]; TRIM14 (BioGRID) [PMID 29053956]; TRIM67 (BioGRID) [PMID 36215168]; TXN (BioGRID) [PMID 35831314]; USP7 (IntAct/DIP/BioGRID) [PMID 18330356].